GO term: positive regulation of blood vessel endothelial cell migration
Species: Sus scrofa
Database: Gene Ontology annotations
Description: Any process that activates or increases the frequency, rate or extent of the migration of the endothelial cells of blood vessels.
Identifier: GO:0043536
Synonyms: up regulation of blood vessel endothelial cell migration; up-regulation of blood vessel endothelial cell migration; upregulation of blood vessel endothelial cell migration
Parent terms: is a positive regulation of endothelial cell migration; is a regulation of blood vessel endothelial cell migration
Regulates: positively regulates blood vessel endothelial cell migration
Child terms with annotated genes: positive regulation of cell migration involved in sprouting angiogenesis (16)
Aspect: biological process
Evidence codes: IBA biological aspect of ancestor; IEA electronic annotation; ISS sequence or structural similarity

Genes annotated directly (4):
- TGFB1 (transforming growth factor beta 1): involved in, ISS; IEA
- AKT2 (AKT serine/threonine kinase 2): involved in, IBA
- VEGFA (vascular endothelial growth factor A): involved in, IEA; ISS
- AKT3 (AKT serine/threonine kinase 3): involved in, IBA; IEA

Genes annotated directly: involved in, IEA (19):
- ADAM17 (ADAM metallopeptidase domain 17)
- ANGPT4 (angiopoietin 4)
- CD40 (CD40 molecule)
- ETS1 (ETS proto-oncogene 1, transcription factor)
- FGF18 (fibroblast growth factor 18)
- FGFR1 (fibroblast growth factor receptor 1)
- GAB1 (GRB2 associated binding protein 1)
- HIF1A (hypoxia inducible factor 1 subunit alpha)
- HSPB1 (heat shock protein family B (small) member 1)
- KDR (kinase insert domain receptor)
- MAP2K3 (mitogen-activated protein kinase kinase 3)
- P2RX4 (purinergic receptor P2X 4)
- PDGFB (platelet derived growth factor subunit B)
- PLCG1 (phospholipase C gamma 1)
- PRKCA (protein kinase C alpha)
- PRKD2 (protein kinase D2)
- SP1 (Sp1 transcription factor)
- STAT5A (signal transducer and activator of transcription 5A)
- THBS1 (thrombospondin 1)

Further genes annotated to more specific terms (13):
HMOX1, RHOJ, FGFBP1, JCAD, SRPX2, TGFBR3, FOXC2, PIK3C2A, HDAC9, GREM1, ABL1, NRP1, ANXA1
